negative regulation of chemokine-mediated signaling pathway
Homo sapiens, miEAA, miRPathDB GO Biological process mature

microRNAs (3):
hsa-miR-146a-5p, hsa-miR-214-3p, hsa-miR-218-5p
